Organism: Homo sapiens
Source: Enrichr library CCLE Proteomics 2020
Set type: proteins with high abundance in a cell line or tissue by mass spectrometry
Resource: https://portals.broadinstitute.org/ccle

Genes (826):
GNS, SLC46A1, PLP1, AGA, PEG3, TAX1BP1, GLUD1, ELFN1, TSPAN14, ZNF282, LAMTOR5, C1orf210, RAP1A, CCAR1, NKX2-5, SCAF4, ANKRA2, SLC2A8, FRAS1, NPC2, HNF4A, LIN28A, CES1, REEP1, HDHD3,
SIRPA, KIF26A, EFCAB5, OTUD3, HOXD13, MYO1A, ZNF813, SPEG, JTB, MRPS6, FBLN7, LYSMD3, SGF29, ITLN2, MPP3, SERPINA1, FGG, A1CF, RAB9A, NOP14, LAMC1, MGAT3, ZBTB34, ATP12A, LCOR,
HSPG2, CGNL1, CD276, IGFBP6, ING5, LIN7A, YAE1, HAVCR1, COL5A2, ZNF93, CPS1, CTSL, USP9Y, METTL15, IK, ETFB, INHBE, ITGA9, DCHS2, DNMT3B, ALDH6A1, SALL4, ZCCHC17, GPATCH3, SLC39A4,
UXS1, P3H4, ABRAXAS1, LRP2, ALPL, POLR2L, PRDX4, RBMS1, BRPF3, PLEKHG1, OBSL1, VCAN, SMARCC1, APLP2, WHR1, FURIN, DAB2, MYPOP, MYC, GM2A, PHYH, MGAT1, KMT2D, MED12L, COL1A2,
APLF, CEBPA, PTX3, PIK3CA, SLC30A1, JAG1, AMT, CPVL, MRPL52, TPRG1L, IGF2BP1, NRP2, XK, SFPQ, CTSC, THRAP3, APOA1, SNRNP70, SP7, ARG2, GGT1, SRSF12, HRC, MRPS26, TADA3,
DISP2, OVOL2, PHKA2, PDHB, LAMA5, FABP3, FBLN2, CA3, PZP, CD7, ATP5MF-PTCD1, CDCA5, DGCR2, CREG1, AK4, SEMA7A, LHFPL2, DHCR24, OCLN, NUP54, ITIH2, TCOF1, NVL, BGN, PITX1,
PPFIBP2, ZMYM1, NUP37, IL17RA, B4GALT7, CYP20A1, DNTTIP2, FLVCR1, UBN1, SAFB, FAM151A, GLRX5, TERF1, STARD4, WDR33, SSR1, MTFR1, C5orf15, LRRK2, MXRA8, SETD1B, RCOR3, HNRNPA1, MESD, IFFO2,
TSHZ3, GFOD2, MRPL50, TNFRSF19, DESI2, NUP42, IRAK1, ZNF845, SERINC5, COCH, PLIN2, AHSG, TOE1, SLFN13, AKAP8L, CDH2, C2CD4C, C12orf43, TENT5A, SDC2, TMEM9B, PAGE1, POGLUT3, KLHL24, NTN4,
CTHRC1, LIN7C, SYNPO2L, NPM1, TFB1M, OXNAD1, ZMAT5, FBLN1, SQLE, SERPINF1, C2orf72, FABP1, MRPS28, SCD, TRIP11, HSPD1, HAPLN3, BICRA, GNG7, ZBED5, APOA4, GLDC, ATP5ME, MARVELD2, CDC5L,
CLU, SHH, TMEM120A, DBT, SGO1, TTLL5, ESPN, MTNAP1, SERPINI1, GSTA2, CGN, HNRNPA3, PGAM2, GATA6, TINAGL1, USP6NL, UBE2G2, CLDN2, MATR3, MSMO1, OSTC, TRANK1, SNRPC, GRPEL2, RBM5,
CTSV, IGF2BP2, AGRN, DGAT1, ZNF581, UIMC1, UBN2, PHF3, KXD1, RBM23, AGFG2, STK35, ADD1, FSAF1, APOB, GSTA5, SEMA4G, NAGPA, OTC, CD99, P4HA2, IKZF4, RAB17, PGAM5, HMGA2,
LUZP1, NUP35, PLCXD1, HTRA2, APOD, NFKBIL1, NUP98, LTBP3, ACOX2, SAMD8, EFNA1, SLC43A1, BCLAF1, HSPA9, ALDH18A1, ZKSCAN3, HNRNPA2B1, CHST12, DLG2, SLC2A3, LAMP2, RBP4, MTTP, MAN1A1, MDK,
COL6A5, TTC31, TMEM9, GRN, PATZ1, LAMB1, RAB11FIP3, CCL20, PWP1, ING2, BCL2L12, BRD8, ZCCHC9, CLSTN3, MERTK, AKAP4, TENM4, SZT2, ASGR1, GPC3, SLC31A1, SFXN2, STX3, CSNK2A2, MRPS22,
ACADSB, MRPL43, SUMF1, SERPINA2, TRPM7, INCENP, PPIF, TMEM131, KANK1, ATXN7, SPTAN1, TAF13, DHCR7, PROC, FDX1, PLPP3, THOC6, PCSK5, OAT, AMBP, PLA2G2A, THOC7, TMEM51, ARID3B, JARID2,
SETD2, TM2D3, NECTIN2, DTNA, CA4, ARHGAP21, KIAA1217, CCND3, FAM193B, ENPP1, COL2A1, FGA, LRP6, NCSTN, LZTS3, EP400, SUMF2, AFF1, PDZD11, AP4S1, MOSPD1, NENF, PLA2G4F, GRPEL1, DOT1L,
ADGRE5, PACC1, ACADM, CBX8, P3H3, ZBTB35, CPQ, ZNF689, CHP1, CXXC5, MPHOSPH10, LAMA1, PSAP, CNPY2, RRBP1, HNRNPH1, ATXN7L3, GINM1, ZFYVE9, RGPD5, ZNF595, MLXIPL, GLS, SPTY2D1, PDHX,
TF, MBD4, LSS, MANBA, DNMT3A, DACH2, ARID3A, PLEKHA5, DLAT, MTARC1, MFAP1, ATP5F1B, F8, PI4K2B, ITM2B, COL4A2, RNPC3, NEU1, PPIG, MMP14, CLK2, TNXB, GJB1, PNMA8A, MYORG,
SPPL2A, MPZL1, MRPL49, SNX33, ATF7IP, AGMAT, TNRC18, MDC1, DAB1, NDUFA7, CST4, FLRT3, PLA2G12B, ITM2C, ZBTB45, FRS2, SCARB1, ERP29, COL21A1, LRRC1, TXNDC12, C1orf35, ZNF592, REV1, SNTB1,
CDX2, SMIM12, SKIL, COA7, SNRNP48, RAD51B, BMF, TASP1, APOBR, OLFML3, RBBP6, YBEY, TCEA3, CPSF4, DPF2, MRPL55, ZNF281, SLC39A14, RREB1, BCAS2, ZBTB10, MRPL46, QRSL1, GRSF1, LZTS2,
CDH19, PCSK6, SLC23A2, RNF149, CASD1, CDX1, KNG1, CTSA, LIPG, PAPLN, LRIF1, MRS2, ARL8B, DLG1, CDK5RAP1, NONO, BRF1, APOE, TADA2A, RBM25, ADGRB1, DTX3, CUBN, FREM2, SETD1A,
PIGW, POLDIP3, NLGN2, ETNK2, TCN2, CHERP, TPCN1, LARP4, SLC4A8, SHMT2, ACVR1, FHAD1, MAGI1, FSBP, ARHGAP10, ZNF644, MAP3K10, MEX3B, AMDHD1, ZNF594, CD74, ACAA1, LAMP1, IL6ST, AHCTF1,
CENPV, AMOT, TPP1, REXO4, PPHLN1, SERPINH1, MITF, MGME1, GLB1, HP, TRPM2, BORCS6, DNAJB9, MAN2A2, FGFR1, SCAF11, LAMB4, PANX1, PALS2, COL4A1, SOBP, HNRNPDL, ATP5PD, KIF26B, PLEKHM1,
DGLUCY, CCDC51, PNPT1, SUOX, MPHOSPH6, NHLRC3, COL4A5, ZBTB32, PRPF40A, TEX15, TMEM70, PPTC7, NID1, ERH, RABL3, PECAM1, A2M, HEPHL1, CDCA3, ISCA1, MAGEB1, SEMA6A, TECPR2, NEK1, SLC6A9,
ALDH5A1, RCC1, CHI3L1, MYL3, ZNF219, SLC12A8, PBXIP1, C1orf174, GNB1, PLEKHB2, SRSF10, NRAS, SULT1A3, P3H1, ATXN1L, SRSF4, KIF20B, B4GALT4, BIRC5, VPS39, FGFR4, SLC38A9, ZNF394, STIL, PIPOX,
BRCA1, ZC3H18, DMD, RARRES2, FN1, ST6GAL1, RIPOR2, GAL3ST2, SERPINA5, BCL7B, ECHS1, FNDC3B, ASGR2, ZNF746, NAALAD2, ST3GAL2, CPD, PDF, RESF1, PHACTR3, TAF3, KIAA0319L, LRP1, FOLR1, AGXT,
AGT, HSPE1, SPARC, PDHA1, NUP58, U2AF1, TCEAL2, TMPRSS2, TRIM71, VWA1, SON, ZCCHC10, FAM3B, CDIP1, MLLT10, MAVS, DAG1, GLYR1, APH1A, TEAD4, HNRNPC, NPTN, ZNF100, ZNF821, SLC6A6,
EEA1, INSR, COLEC12, KAT6B, TOR1AIP2, BAG2, ATAD3C, CTAGE1, PRXL2A, ZNF740, EFCAB14, NKTR, MBD3, PCSK9, SAFB2, CBX3, TLL1, WNT5B, SFSWAP, ZNF516, MRPS35, NRK, ZBTB39, PTN, SOX17,
RBM17, BRD4, MEP1A, PPP1R10, NOP10, PAXIP1, FMN2, ERBB3, SPON2, MFAP2, FGB, MBLAC2, UBE2J2, LRPAP1, CCDC106, PRSS1, FBXO2, STS, GOLGA2, SPIN4, SLC1A3, CLPX, ADD3, CD320, WDR89,
CTSB, C1orf159, APOC3, CDH17, SNRPB, GGH, MAN2B1, MFGE8, CST3, PTPRD, MIDEAS, KIF20A, NUP214, RBM15, MFSD11, USP54, COL26A1, ATP1B3, KLHDC7B, PAH, ZNF264, SDF4, LRCH4, PIGG, MYO9A,
ZMYND8, FHIP1A, NUP62, ACSS3, ZC3H14, RAF1, ITIH3, HMGCL, RBP2, NGRN, NCOA4, CPNE5, SFXN5, PTPRM, LGALS2, TBX3, LNX1, XRCC1, EDEM2, LIPT2, CDK11B, SRSF9, WDR87, GCSH, POM121C,
NID2, CBX5, NFAT5, ATAD3B, B3GALT6, APOC1, COL18A1, SP1, POM121, BRDT, MKI67, ARHGEF26, TNFRSF1A, PPT2, SARDH, ANKRD18B, CTSF, TCF7L2, TAF4, SLC26A2, NUP43, F2, CLRN3, LGMN, TRIM39,
DCAF4, SP8, CRIM1, MMAB, GOLGA4, CLCN5, WDFY2, BSG, SPINT2, MGRN1, ACIN1, F10, RNF2, COX20, ATG9B, AKAP8, APOH, TRA2B, CHPT1, TMEM135, TIMCC, MIS18BP1, AK3, MRPL53, PCOLCE,
MYH6, HEPH, ZNF444, ELL2, CLSTN1, SGSM2, CMTM6, PRDX3, PBRM1, RNF4, F11R, CENPE, GGCX, MIS18A, YLPM1, TENT5C, HS6ST2, RBM6, REXO1, ERAL1, PPIB, FAM20C, MTERF3, HIBADH, SKI,
POLDIP2

Gene set: HUH6 LIVER TenPx20
